Organism: Candida albicans SC5314
Source: Candida Genome Database phenotype annotations

Genes whose perturbation gives this phenotype (2):
- CSA2 (Csa2p): null, homozygous diploid, classical genetics PMID:24796871
- FET3 (ferroxidase): null, homozygous diploid, classical genetics PMID:10517594

Phenotype: utilization of iron source: decreased (iron trichloride)
Parent terms: is a utilization of iron source: decreased
